Organism: Macaca mulatta
Source: Gene Ontology annotations
Aspect: molecular function
Evidence codes: IEA electronic annotation

Genes annotated directly (2):
- METTL3 (methyltransferase 3, N6-adenosine-methyltransferase complex catalytic subunit): enables, IEA
- PCIF1 (phosphorylated CTD interacting factor 1): enables, IEA

GO term: mRNA (2'-O-methyladenosine-N6-)-methyltransferase activity
Catalysis of the reaction: S-adenosyl-L-methionine + m(7)G(5')pppAm = S-adenosyl-L-homocysteine + m(7)G(5')pppm(6)Am.
Identifier: GO:0016422
Parent terms: is a mRNA methyltransferase activity
